Relations of Homo sapiens MSRA in curated interaction databases, through Pathway Commons

MSRA interacts with ABAT (BioGRID) [PMID 35831314]; ARID2 (BioGRID) [PMID 32456285]; BMAL2 (IntAct/BioGRID) [PMID 28514442, 33961781]; CCNI (BioGRID) [PMID 32456285]; COPB2 (BioGRID) [PMID 32456285]; COPS5 (BioGRID) [PMID 32456285]; CTNNA3 (IntAct/BioGRID) [PMID 32296183]; DRD2 (IntAct/BioGRID) [PMID 28514442, 33961781]; EFCAB11 (IntAct/BioGRID) [PMID 32296183]; FARSB (BioGRID) [PMID 32456285]; FBXL3 (IntAct/BioGRID) [PMID 32296183]; HNRNPL (BioGRID) [PMID 28611215]; HPCAL4 (IntAct/BioGRID) [PMID 32296183]; HSPA4L (BioGRID) [PMID 32456285]; HSPE1 (BioGRID) [PMID 26344197]; IRF3 (IntAct/BioGRID) [PMID 28514442, 33961781]; KCNMB2 (BioGRID) [PMID 33961781]; LYPLA1 (BioGRID) [PMID 35831314]; MT2A (BioGRID) [PMID 35831314]; NEK4 (IntAct/BioGRID) [PMID 25798074]; P4HA3 (IntAct/BioGRID) [PMID 32296183]; PPIA (BioGRID) [PMID 35831314]; RNF17 (BioGRID) [PMID 32460013]; SDHB (BioGRID) [PMID 32456285]; SELENBP1 (IntAct/BioGRID) [PMID 32296183].
MSRA interacts with SUMF1 (BioGRID) [PMID 33961781]; TRIM26 (BioGRID) [PMID 33961781]; TRIM67 (BioGRID) [PMID 36215168]; UBASH3B (BioGRID) [PMID 33961781]; WDR44 (BioGRID) [PMID 32456285].